Organism: Xenopus tropicalis
Source: Alliance of Genome Resources disease annotations
Evidence codes: IEA electronic annotation

Associated genes (1):
- dbt (dihydrolipoamide branched chain transacylase E2): implicated via orthology, IEA based on DBT (Hsa), Dbt (Mmu)

Disease: maple syrup urine disease type II
A maple syrup urine disease that has material basis in homozygous or compound heterozygous mutation in the DBT gene, which encodes a subunit of the branched-chain alpha-keto acid dehydrogenase complex (BCKDC), on chromosome 1p21.
Identifier: DOID:0061207
Synonyms: DBT-RELATED DISORDER; Intermediate Maple Syrup Urine Disease Type 2; Maple Syrup Urine Disease, Type 2; MSUD2
Parent terms: is a autosomal recessive disease; is a maple syrup urine disease
